# MP:0000522 kidney cortex cysts

Organism: Mus musculus
Source: Enrichr library MGI Mammalian Phenotype 2017
Set type: genes associated with a phenotype

Genes (32):
Aqp11, Arhgap35, Bcl2, Bdkrb2, Bicc1, Cdkn2c, Chrna3, Crim1, Cys1, Gdnf, Glis2, Glis3, Gpc3, Inpp5e, Invs, Mafb, Mks1, Nek1, Nek8, Nphs1, Ovol1, Pcnt, Pkd1, Ptgs2, Tns1,
Sdccag8, Slc2a9, Tmem218, Uox, Vhl, Wt1, Wwtr1
